PDHX
Homo sapiens, miEAA, NPInter mature

microRNAs (72):
hsa-miR-525-3p hsa-miR-548t-5p hsa-miR-655-3p hsa-miR-10a-3p hsa-miR-522-3p hsa-miR-523-3p hsa-miR-636 hsa-miR-574-3p hsa-miR-449c-3p hsa-miR-199b-3p hsa-miR-497-3p hsa-miR-103a-2-5p hsa-miR-4256 hsa-miR-486-3p hsa-miR-1297 hsa-miR-3180-3p hsa-miR-3182 hsa-miR-512-3p hsa-miR-362-3p hsa-miR-198 hsa-miR-501-3p hsa-miR-582-3p hsa-miR-195-3p hsa-miR-26b-3p hsa-miR-520c-3p
hsa-miR-4272 hsa-miR-4302 hsa-miR-500b-5p hsa-miR-3187-3p hsa-miR-215-5p hsa-miR-4282 hsa-miR-2278 hsa-miR-503-3p hsa-miR-519c-3p hsa-miR-520a-3p hsa-miR-3163 hsa-miR-409-3p hsa-miR-526a-5p hsa-miR-532-3p hsa-miR-33a-3p hsa-miR-640 hsa-miR-648 hsa-miR-192-3p hsa-miR-16-1-3p hsa-miR-595 hsa-miR-199a-3p hsa-miR-519b-3p hsa-miR-424-5p hsa-miR-500a-3p hsa-miR-569
hsa-miR-4465 hsa-miR-519a-3p hsa-miR-338-3p hsa-miR-656-3p hsa-miR-630 hsa-miR-181b-3p hsa-miR-15b-5p hsa-miR-1237-3p hsa-miR-518d-3p hsa-miR-22-3p hsa-miR-518e-3p hsa-miR-548l hsa-miR-126-3p hsa-miR-2054 hsa-miR-744-3p hsa-miR-520f-3p hsa-miR-1294 hsa-miR-518f-3p hsa-miR-374a-3p hsa-miR-26a-2-3p hsa-miR-193b-3p hsa-miR-498-5p
